Organism: Homo sapiens
Source: DSigDB
Evidence: text mining of abstracts

Genes named with it (4):
- ARSA (arylsulfatase A): PMID 22762978, 21097433, 20304348, 20718170, 24322572, 20679774
- AQP2 (aquaporin 2): PMID 20107111, 20147610, 22397925, 22397925, 24744881
- PTGS1 (prostaglandin-endoperoxide synthase 1): PMID 20147610, 21396775, 20224826, 20070439, 22397925, 21629780
- IL6 (interleukin 6): PMID 23206461, 22835079, 20582542, 20582542, 24579056, 23483320

Compound: Parecoxib
